calcitonin receptor binding (GO:0031716)
Homo sapiens, miEAA, GO Annotations indirect mature

microRNAs (1):
hsa-miR-98-5p
